protein tyrosine kinase activity
Candida albicans SC5314, Gene Ontology annotations

Catalysis of the reaction: ATP + a protein tyrosine = ADP + protein tyrosine phosphate.

Identifier: GO:0004713
Synonyms: protein-tyrosine kinase activity
Parent terms: is a protein kinase activity
Aspect: molecular function
Evidence codes: IBA biological aspect of ancestor; IEA electronic annotation

Genes annotated directly (4):
- YAK1 (serine/threonine protein kinase): enables, IBA
- CAALFM_C105370CA (protein kinase): enables, IBA
- RIM111: enables, IEA
- SWE1 (tyrosine protein kinase): enables, IBA
